nose morphogenesis
Canis lupus familiaris, Gene Ontology annotations

The process in which the anatomical structures of the nose are generated and organized. The nose is the specialized structure of the face that serves as the organ of the sense of smell and as part of the respiratory system. Includes the nasi externus (external nose) and cavitas nasi (nasal cavity).

Identifier: GO:0043585
Synonyms: nasus morphogenesis
Parent terms: is a sensory organ morphogenesis; part of nose development
Aspect: biological process
Evidence codes: IEA electronic annotation

Genes annotated directly (1):
- STRA6 (signaling receptor and transporter of retinol STRA6): involved in, IEA
